Relations of Homo sapiens NIPAL4 in curated interaction databases, through Pathway Commons

NIPAL4 interacts with ACKR2 (IntAct/BioGRID) [PMID 32296183]; CLDN7 (IntAct/BioGRID) [PMID 32296183]; CMTM2 (IntAct/BioGRID) [PMID 32296183]; COMT (IntAct/BioGRID) [PMID 32296183]; DUSP11 (BioGRID) [PMID 27432908]; FFAR2 (IntAct/BioGRID) [PMID 32296183]; GJB1 (IntAct/BioGRID) [PMID 32296183]; GPR152 (IntAct/BioGRID) [PMID 32296183]; HHLA2 (IntAct/BioGRID) [PMID 32296183]; IL10RA (IntAct/BioGRID) [PMID 32296183]; KIF14 (BioGRID) [PMID 31586073]; LHFPL5 (IntAct/BioGRID) [PMID 32296183]; MYC (BioGRID) [PMID 35013218]; MYCN (BioGRID) [PMID 35013218]; RNF185 (IntAct/BioGRID) [PMID 32296183]; RNF19B (IntAct/BioGRID) [PMID 32296183]; SLC27A4 (IntAct) [PMID 23290633]; SSMEM1 (IntAct/BioGRID) [PMID 32296183]; TM4SF18 (IntAct/BioGRID) [PMID 32296183]; TRHR (IntAct/BioGRID) [PMID 32296183].